# SRC (SRC proto-oncogene, non-receptor tyrosine kinase)

Organism: Homo sapiens
Source: KEA3, ARCHS4.coexp library
Content: genes co-expressed with the kinase across public RNA-seq samples

Co-expressed genes (300):
ABCC1, ABCC3, ABCD1, ABHD12, ABR, ABTB2, ACOD1, ACP5, ADAMDEC1, ADORA2A, AHRR, AKT1S1, AMPD3, ANPEP, APH1A, APLP2, ARAP1, ARFGAP1, ARHGAP31, ARHGEF10L, ARHGEF11, ARHGEF2, ARL8A, ATP13A3, ATXN7L3,
B4GALT5, BAX, BCL3, C1QA, C1QC, C5AR1, CANT1, CAPG, CAPN1, CAPNS1, CCR1, CCR5, CD163, CD163L1, CD274, CD276, CD40, CD68, CD80, CDKN1A, CEBPB, CHMP4B, CLCN7, CLEC5A, CMKLR1,
CORO1B, CREG1, CSF1R, CTSA, CTSB, CTSD, CTSH, CTSL, CTSZ, CXCL3, CYBB, CYFIP1, CYP1B1, CYP27A1, DAGLA, DHX58, DNAJC5, DNM2, DOT1L, DRAM1, DTX2, DUSP5, EHBP1L1, EHD1, ELF4,
EMILIN2, ENG, ERF, FAM20C, FBRS, FCGRT, FERMT3, FLII, FLVCR2, FNIP2, FOLR2, FOSL2, FPR3, FTH1, FTL, FUCA1, G6PD, GAK, GBP1, GM2A, GNA12, GNB1, GNS, GPNMB, GPR132,
GPR68, GPR84, GRAMD1A, GRINA, GRN, GSR, HCK, HELZ2, HK2, HLX, HMOX1, ICAM1, IER3, IFI30, IFIH1, IFNGR2, IL10RA, IL15RA, IL1A, IL1B, IL1RN, IL27, IL4I1, IL6, INF2,
INSIG1, IRAK1, IRAK2, IRF5, ITGB5, KCNN4, KHNYN, KIAA0930, KIFC3, LACC1, LACTB, LAMP1, LASP1, LGALS9, LGMN, LHFPL2, LILRA3, LILRB1, LILRB2, LILRB4, LILRB5, LYN, MAFB, MAFG, MAFK,
MAN2B1, MAPKAPK2, MARK2, METRNL, MGAT1, MGAT4B, MICALL1, MINK1, MMP14, MMP19, MMP9, MNMIP1, MOGS, MSC, MVP, MYO1E, MYO9B, NACC1, NCOR2, NECTIN2, NFKB2, NFKBIE, NIBAN2, NINJ1, NIPAL4,
NPL, NR1H3, NRP2, NUCB1, OGFR, OSCAR, OSGIN1, PACSIN2, PFKFB3, PGAP6, PGD, PHRF1, PI4K2A, PIK3AP1, PIK3R5, PILRA, PIM3, PLA2G7, PLAUR, PLCB3, PLD3, PLEKHM2, PLEKHO1, PLEKHO2, PLXNB2,
PML, PPARD, PPIF, PPP1R12C, PPP1R18, PRKCD, PRXL2B, PSAP, PTGS2, PTPN1, PTPRJ, RAB35, RAB5C, RAB7B, RAPGEF1, RELB, RGL1, RNF19B, SBNO2, SCAF1, SDF4, SEMA6B, SEPTIN9, SGPP2, SIGLEC1,
SIRPA, SLAMF7, SLAMF8, SLC12A7, SLC15A3, SLC16A3, SLC2A6, SLC36A1, SLC37A2, SLC39A8, SLC43A2, SLC43A3, SLC49A3, SLC4A2, SLC6A6, SLC7A11, SLC7A7, SOCS3, SOD2, SPHK1, SPSB1, SQOR, SRXN1, STAB1, STK40,
STRN4, SZRD1, TCIRG1, TDP2, TFE3, TFEC, TGFB1, TICAM1, TJP2, TLNRD1, TLR2, TMBIM1, TMEM259, TMEM51, TMEM63B, TNF, TNFAIP2, TNFRSF14, TNFRSF1B, TNFSF9, TNIP1, TNIP3, TNS3, TOM1, TOR4A,
TPRA1, TRAF1, TRAF3, TRIM25, TRIP10, TSPAN33, TSPAN4, TTYH3, TYMP, TYROBP, UBE2Z, UNC93B1, USF2, USP12, VAC14, VASP, VAV2, VPS37C, WDR1, ZC3H12A, ZDHHC5, ZMIZ2, ZNF316, ZNF710, ZNRF2
